Gene set: GOBP_REGULATION_OF_NON_CANONICAL_WNT_SIGNALING_PATHWAY
Species: Homo sapiens
Database: MSigDB 2026.2.Hs, GO biological process
Description: regulation of non-canonical Wnt signaling pathway
Exact source: GO:2000050

Members (21):
- CSNK1D (casein kinase 1 delta)
- CSNK1E (casein kinase 1 epsilon)
- DAAM2 (dishevelled associated activator of morphogenesis 2)
- DAB2 (DAB adaptor protein 2)
- DACT1 (dishevelled binding antagonist of beta catenin 1)
- DKK1 (dickkopf Wnt signaling pathway inhibitor 1)
- GPC3 (glypican 3)
- LBX2 (ladybird homeobox 2)
- MLLT3 (MLLT3 super elongation complex subunit)
- NKD1 (NKD inhibitor of Wnt signaling pathway 1)
- NPHP3 (nephrocystin 3)
- PLEKHA4 (pleckstrin homology domain containing A4)
- RNF213 (ring finger protein 213)
- RSPO3 (R-spondin 3)
- SFRP1 (secreted frizzled related protein 1)
- SFRP4 (secreted frizzled related protein 4)
- SFRP5 (secreted frizzled related protein 5)
- SPEF1 (sperm flagellar and cilia associated 1)
- WNT5A (Wnt family member 5A)
- WNT5B (Wnt family member 5B)
- ZNRF3 (zinc and ring finger 3)
